Set: H3K27ac_CH12.LX_mm9_1 (part 1 of 3)
Species: Mus musculus (genes given as human orthologs)
Database: Harmonizome dataset ENCODE Histone Modification Site Profiles
Set type: histone modification site profile
Association: gene-histone modification site profile associations by modification of histone near gene in cell line
Measurement: histone DNA-binding by ChIP-seq

Genes (7181):
A4GALT, AAAS, AAK1, AAMDC, AAMP, AAR2, AARS1, AARS2, AARSD1, AASDH, AASDHPPT, ABCA2, ABCB10, ABCB7, ABCB8, ABCC10, ABCC4, ABCC6, ABCD1, ABCD3, ABCD4, ABCE1, ABCF1, ABCF2, ABCF3,
ABCG1, ABHD11, ABHD12, ABHD13, ABHD14A, ABHD14B, ABHD16A, ABHD17B, ABHD17C, ABHD4, ABI1, ABI2, ABL1, ABRACL, ABRAXAS1, ABRAXAS2, ABT1, ABTB1, ACAA1, ACAA2, ACAD8, ACAD9, ACADL, ACADS, ACADSB,
ACADVL, ACAP1, ACAP2, ACAP3, ACAT1, ACAT2, ACBD4, ACBD5, ACBD6, ACD, ACIN1, ACKR2, ACO1, ACO2, ACOT13, ACOT2, ACOT8, ACOT9, ACOX3, ACP2, ACSL3, ACSL4, ACSL5, ACSL6, ACSS1,
ACTG1, ACTL6A, ACTMAP, ACTN4, ACTR10, ACTR1A, ACTR1B, ACTR2, ACTR3, ACTR5, ACTR6, ACTR8, ACTRT3, ACVR2A, ACYP1, ADAM10, ADAM17, ADAM3A, ADAM8, ADAM9, ADAMTS10, ADAMTS6, ADAMTS7, ADAMTSL4, ADAP1,
ADAT2, ADAT3, ADCK1, ADCK2, ADGRE1, ADGRE5, ADH5, ADI1, ADK, ADM2, ADNP, ADNP2, ADO, ADPRH, ADPRM, ADPRS, ADRM1, ADSL, ADSS1, ADSS2, ADTRP, AEBP2, AEN, AFF1, AFF3,
AFF4, AFG1L, AFG2A, AFG2B, AFG3L1P, AFMID, AFTPH, AGA, AGAP3, AGBL3, AGBL5, AGFG1, AGGF1, AGK, AGO1, AGO2, AGO3, AGPAT1, AGPAT4, AGPAT5, AGPS, AGRN, AHCTF1, AHCY, AHCYL1,
AHCYL2, AHDC1, AHI1, AHNAK, AHR, AHSA1, AHSA2P, AICDA, AIF1, AIG1, AIM2, AIMP1, AIMP2, AIP, AK8, AKAP10, AKAP13, AKAP8, AKAP8L, AKIRIN1, AKIRIN2, AKNA, AKR1A1, AKR1B1, AKR1B10,
AKT1, AKT1S1, AKT2, ALAD, ALCAM, ALDH16A1, ALDH18A1, ALDH2, ALDH3A2, ALDH6A1, ALDH7A1, ALDH9A1, ALG1, ALG10B, ALG12, ALG13, ALG14, ALG2, ALG3, ALG5, ALG6, ALG8, ALG9, ALKBH1, ALKBH2,
ALKBH5, ALKBH6, ALKBH8, ALMS1, ALOXE3, ALPK2, ALPL, ALS2, ALYREF, AMACR, AMBRA1, AMD1, AMD1P2, AMDHD1, AMFR, AMIGO2, AMMECR1, AMMECR1L, AMN1, AMZ2, ANAPC1, ANAPC10, ANAPC11, ANAPC13, ANAPC15,
ANAPC16, ANAPC2, ANAPC4, ANAPC5, ANAPC7, ANG, ANK2, ANKFY1, ANKHD1, ANKIB1, ANKK1, ANKLE1, ANKLE2, ANKMY2, ANKRD10, ANKRD11, ANKRD12, ANKRD13A, ANKRD13C, ANKRD13D, ANKRD16, ANKRD17, ANKRD24, ANKRD28, ANKRD35,
ANKRD37, ANKRD39, ANKRD40, ANKRD44, ANKRD49, ANKRD50, ANKRD52, ANKRD54, ANKRD55, ANKS1A, ANKS3, ANKZF1, ANLN, ANP32A, ANP32B, ANP32E, ANTKMT, ANTXR2, ANXA5, ANXA6, ANXA7, AP1AR, AP1G1, AP1M1, AP1S2,
AP1S3, AP2B1, AP2M1, AP3B1, AP3M1, AP3M2, AP3S1, AP4B1, AP4E1, AP4M1, AP4S1, AP5B1, AP5M1, AP5S1, AP5Z1, APAF1, APBA3, APBB1IP, APBB3, APC, APCS, APEH, APEX1, APEX2, APH1A,
APH1B, API5, APIP, APOBEC1, APOE, APP, APPBP2, APRT, APTX, ARAF, ARAP2, ARCN1, AREL1, ARF1, ARF3, ARF4, ARF6, ARFGAP1, ARFGAP2, ARFGEF1, ARFGEF2, ARFIP1, ARFIP2, ARFRP1, ARG1,
ARGLU1, ARHGAP1, ARHGAP11A, ARHGAP12, ARHGAP17, ARHGAP18, ARHGAP21, ARHGAP24, ARHGAP25, ARHGAP30, ARHGAP35, ARHGAP4, ARHGAP45, ARHGAP9, ARHGDIA, ARHGDIB, ARHGEF1, ARHGEF11, ARHGEF12, ARHGEF2, ARHGEF6, ARID1A, ARID1B, ARID2, ARID3B,
ARID4A, ARID4B, ARID5A, ARID5B, ARIH1, ARIH2, ARK2N, ARL1, ARL13B, ARL14EP, ARL2, ARL2BP, ARL4A, ARL4C, ARL5A, ARL5C, ARL6IP1, ARL6IP4, ARL6IP5, ARL6IP6, ARL8A, ARL8B, ARMC10, ARMC5, ARMC6,
ARMC7, ARMC8, ARMC9, ARMCX5, ARMH3, ARNT, ARPC1B, ARPC2, ARPC3, ARPC4, ARPC5, ARPP19, ARRB1, ARRB2, ARRDC1, ARRDC2, ARRDC3, ARSB, ARSG, ARSK, ARV1, AS3MT, ASAH1, ASB15, ASB3,
ASB6, ASB7, ASCC1, ASCC3, ASF1A, ASF1B, ASH2L, ASL, ASNSD1, ASPH, ASPM, ASPSCR1, ASRGL1, ASTE1, ASXL1, ASXL2, ATAD1, ATAD2, ATAD2B, ATAD3A, ATAD5, ATAT1, ATE1, ATF1, ATF2,
ATF3, ATF4, ATF5, ATF6, ATF6B, ATF7, ATG10, ATG101, ATG12, ATG13, ATG16L1, ATG16L2, ATG2A, ATG2B, ATG3, ATG4A, ATG4B, ATG4D, ATG5, ATG9A, ATG9B, ATIC, ATL1, ATL2, ATL3,
ATM, ATMIN, ATN1, ATOH8, ATOSA, ATOSB, ATOX1, ATP10D, ATP11B, ATP11C, ATP13A1, ATP13A3, ATP1A1, ATP1B3, ATP2A2, ATP2A3, ATP2B1, ATP5F1A, ATP5F1B, ATP5F1C, ATP5F1D, ATP5F1E, ATP5IF1, ATP5MC1, ATP5MC2,
ATP5MC3, ATP5MF, ATP5MG, ATP5PB, ATP5PF, ATP5PO, ATP6AP1, ATP6AP2, ATP6V0A1, ATP6V0A2, ATP6V0C, ATP6V0E1, ATP6V1A, ATP6V1B2, ATP6V1D, ATP6V1E1, ATP6V1F, ATP6V1G1, ATP6V1G2, ATP8A1, ATP8B2, ATP9B, ATPAF1, ATPAF2, ATPSCKMT,
ATR, ATRAID, ATRNL1, ATRX, ATXN1, ATXN10, ATXN1L, ATXN2, ATXN2L, ATXN3, ATXN7, ATXN7L1, ATXN7L2, ATXN7L3, ATXN7L3B, AUH, AUP1, AURKA, AURKAIP1, AURKB, AVEN, AVL9, AZI2, AZIN1, B2M,
B3GALNT2, B3GALT4, B3GALT6, B3GAT3, B3GNT2, B3GNT9, B4GALNT1, B4GALT1, B4GALT5, B4GALT6, B9D2, BABAM1, BABAM2, BACC1, BACH1, BAD, BAG1, BAG2, BAG4, BAG6, BAK1, BANF1, BANK1, BANP, BAP1,
BARD1, BATF, BATF3, BAX, BAZ1A, BAZ1B, BAZ2A, BAZ2B, BBC3, BBIP1, BBS10, BBS12, BBS2, BBX, BCAP29, BCAP31, BCAR3, BCAS2, BCAT1, BCAT2, BCCIP, BCDIN3D, BCKDK, BCL10, BCL2,
BCL2A1, BCL2L11, BCL2L12, BCL2L13, BCL3, BCL6B, BCL7A, BCL7B, BCL7C, BCLAF1, BCLAF3, BCO2, BCOR, BCR, BCS1L, BDP1, BEND3, BET1L, BFAR, BHLHE40, BHLHE41, BICRAL, BID, BIN2, BIN3,
BIRC2, BIRC3, BIRC5, BIRC6, BKGD, BLCAP, BLM, BLMH, BLNK, BLOC1S1, BLOC1S2, BLOC1S3, BLOC1S5, BLOC1S6, BLTP1, BLTP2, BLTP3B, BLZF1, BMI1, BMP2K, BMP6, BMPR1A, BMPR2, BMS1, BNIP1,
BNIP2, BNIP3L, BOD1L1, BOLA1, BOLA2, BOP1, BORA, BORCS6, BORCS7, BORCS8, BPGM, BPHL, BPNT1, BPNT2, BPTF, BRAT1, BRCA1, BRCA2, BRCC3, BRD1, BRD10, BRD3, BRD4, BRD7, BRD8,
BRD9, BRF1, BRI3BP, BRIP1, BRIX1, BRK1, BRMS1, BRMS1L, BRPF1, BRPF3, BRWD3, BSCL2, BSDC1, BSPRY, BST2, BTAF1, BTBD1, BTBD10, BTBD19, BTBD2, BTBD6, BTBD7, BTBD8, BTBD9, BTD,
BTF3, BTF3L4, BTG1, BTG3, BTK, BTN1A1, BTRC, BUB1, BUB1B, BUB3, BUD13, BUD23, BUD31, BYSL, BZW1, BZW2, C10orf71, C10orf88, C11orf58, C11orf68, C11orf71, C12orf60, C14orf119, C15orf40, C15orf61,
C15orf62, C16orf54, C16orf90, C17orf100, C17orf58, C18ORF21, C18orf32, C18orf54, C19orf12, C19orf25, C19orf44, C19orf53, C1D, C1GALT1, C1GALT1C1, C1orf159, C1orf174, C1orf35, C1orf54, C1orf74, C1QBP, C1QTNF6, C20orf173, C21orf91, C2CD3,
C2CD5, C2orf42, C2orf68, C2orf76, C3AR1, C3orf38, C4orf33, C4orf46, C5orf15, C5orf22, C5orf24, C5orf52, C6orf120, C6orf136, C6orf47, C6orf62, C6orf89, C7orf25, C8G, C8orf33, C8orf76, C8orf82, C9orf40, C9orf43, C9orf72,
C9orf78, C9orf85, CAB39, CAB39L, CABCOCO1, CABIN1, CABP1, CACNB1, CACTIN, CACUL1, CACYBP, CAD, CAGE1, CALCOCO1, CALCRL, CALHM2, CALM1, CALM2, CALM3, CALR, CALR3, CAMK1D, CAMK2D, CAMK2N2, CAMKK2,
CAMKMT, CAMLG, CAMSAP2, CAMTA1, CAND1, CANT1, CANX, CAP1, CAPG, CAPN1, CAPN10, CAPN7, CAPNS1, CAPRIN1, CAPZA1, CAPZA2, CAPZB, CARD11, CARF, CARHSP1, CARM1, CARMIL3, CARNMT1, CARS1, CARS2,
CASC3, CASD1, CASK, CASP1, CASP2, CASP3, CASP4, CASP7, CASP8, CASP8AP2, CASP9, CASS4, CAST, CAT, CATSPER2, CATSPERD, CBFA2T3, CBFB, CBL, CBLL1, CBLN3, CBR4, CBX1, CBX3, CBX4,
CBX5, CBX6, CBX7, CBX8, CBY1, CC2D1B, CCAR1, CCAR2, CCDC107, CCDC117, CCDC12, CCDC122, CCDC124, CCDC126, CCDC127, CCDC134, CCDC137, CCDC138, CCDC142, CCDC146, CCDC15, CCDC157, CCDC167, CCDC17, CCDC171,
CCDC174, CCDC18, CCDC181, CCDC25, CCDC28A, CCDC28B, CCDC34, CCDC38, CCDC47, CCDC50, CCDC59, CCDC6, CCDC62, CCDC71L, CCDC77, CCDC78, CCDC85B, CCDC88A, CCDC88B, CCDC88C, CCDC9, CCDC91, CCDC93, CCDC97, CCL17,
CCL25, CCM2, CCN4, CCNA2, CCNB1, CCNB2, CCND2, CCNE1, CCNE2, CCNF, CCNG1, CCNG2, CCNH, CCNI, CCNK, CCNL1, CCNL2, CCNQP1, CCNT1, CCNT2, CCNY, CCP110, CCR10, CCRL2, CCSAP,
CCSER2, CCT2, CCT3, CCT4, CCT5, CCT6A, CCT6B, CCT7, CCT8, CCZ1, CD151, CD164, CD180, CD19, CD200, CD200R1, CD22, CD24, CD274, CD28, CD2AP, CD2BP2, CD300LF, CD37, CD40,
CD44, CD47, CD48, CD52, CD53, CD59, CD68, CD69, CD79A, CD80, CD81, CD83, CD84, CD86, CD96, CDADC1, CDAN1, CDC123, CDC14A, CDC16, CDC20, CDC23, CDC25A, CDC26, CDC27,
CDC34, CDC37, CDC40, CDC42, CDC42BPG, CDC42EP4, CDC42SE2, CDC45, CDC50A, CDC5L, CDC6, CDC7, CDC73, CDCA2, CDCA3, CDCA4, CDCA5, CDCA7, CDCA7L, CDCP2, CDH23, CDH24, CDHR5, CDIN1, CDIP1,
CDIPT, CDK1, CDK10, CDK11B, CDK12, CDK13, CDK14, CDK16, CDK17, CDK19, CDK2, CDK4, CDK5, CDK5R1, CDK5RAP1, CDK5RAP3, CDK6, CDK7, CDK8, CDK9, CDKAL1, CDKL3, CDKL4, CDKL5, CDKN1A,
CDKN1B, CDKN2AIP, CDKN2C, CDNF, CDS2, CDSN, CDT1, CDV3, CDYL2, CEBPB, CEBPD, CEBPE, CEBPG, CEBPZ, CECR2, CELA1, CELF1, CEMIP2, CENATAC, CENPA, CENPB, CENPC, CENPI, CENPK, CENPL,
CENPM, CENPN, CENPO, CENPP, CENPQ, CENPS, CENPT, CENPV, CEP104, CEP120, CEP128, CEP15, CEP162, CEP19, CEP192, CEP20, CEP250, CEP295, CEP350, CEP41, CEP44, CEP55, CEP57, CEP57L1, CEP63,
CEP68, CEP72, CEP76, CEP78, CEP83, CEP85L, CEP95, CEP97, CEPT1, CERCAM, CERK, CERS2, CERS5, CERT1, CETN3, CFAP100, CFAP20, CFAP210, CFAP298, CFAP418, CFAP58, CFAP68, CFAP74, CFAP96, CFL1,
CFL2, CFLAR, CFP, CGGBP1, CHAC2, CHAMP1, CHCHD1, CHCHD2, CHCHD4, CHCHD5, CHD1, CHD1L, CHD2, CHD3, CHD4, CHD6, CHD7, CHD9, CHEK1, CHEK2, CHERP, CHIC2, CHKA, CHKB, CHM,
CHMP2A, CHMP3, CHMP4B, CHMP5, CHORDC1, CHPF, CHPF2, CHRAC1, CHST11, CHST15, CHST3, CHTF8, CHTOP, CHUK, CHURC1, CIAO2A, CIAO2B, CIAPIN1, CIB1, CIC, CILK1, CIP2A, CIPC, CIRBP, CIRSR,
CISD1, CISD2, CISD3, CISH, CITED2, CIZ1, CKAP2L, CKAP4, CKLF, CKS1B, CKS2, CLASP1, CLASP2, CLASRP, CLCC1, CLCN2, CLCN3, CLCN4, CLCN5, CLCN6, CLDN12, CLDN25, CLEC11A, CLEC12A, CLEC2D,
CLHC1, CLIC1, CLIC4, CLINT1, CLIP1, CLIP2, CLK1, CLK2, CLK3, CLK4, CLN5, CLNS1A, CLOCK, CLP1, CLPP, CLPTM1, CLPTM1L, CLPX, CLSPN, CLTA, CLTC, CLUH, CMC1, CMC2, CMIP,
CMPK1, CMSS1, CMTM6, CMTM7, CMTR1, CNBD2, CNBP, CNEP1R1, CNIH1, CNIH4, CNNM2, CNNM3, CNNM4, CNOT1, CNOT10, CNOT11, CNOT2, CNOT3, CNOT4, CNOT6, CNOT6L, CNOT8, CNOT9, CNPPD1, CNPY2,
CNPY3, CNPY4, CNST, CNTD1, CNTNAP1, COA3, COA4, COA5, COA6, COA7, COASY, COBLL1, COG1, COG3, COG4, COG5, COG8, COIL, COLGALT1, COMMD1, COMMD10, COMMD3, COMMD5, COMMD6, COMMD7,
COMMD8, COMT, COMTD1, COP1, COPA, COPB1, COPB2, COPE, COPG1, COPG2, COPS2, COPS3, COPS5, COPS7A, COPS8, COQ10A, COQ2, COQ3, COQ5, COQ6, COQ7, COQ8A, COQ9, CORO1A, CORO1C,
CORO7, COX10, COX11, COX14, COX15, COX16, COX18, COX19, COX20, COX4I1, COX5A, COX5B, COX6A1, COX6C, COX7A2, COX7B, COX7C, COX8A, COXFA4, CPD, CPEB2, CPEB3, CPEB4, CPED1, CPLANE2,
CPNE1, CPOX, CPPED1, CPSF2, CPSF3, CPSF4, CPSF6, CPSF7, CPT1A, CPT1C, CR1L, CRADD, CRAMP1, CRAT, CRCP, CREB1, CREB3, CREB3L2, CREB5, CREBL2, CREBRF, CREBZF, CRELD2, CRIM1, CRIPT,
CRK, CRKL, CRLF2, CRLF3, CRLS1, CROCC, CROT, CRTAP, CRTC2, CRTC3, CRY1, CRY2, CRYBG1, CRYL1, CRYZ, CRYZL1, CS, CSDE1, CSE1L, CSF2RA, CSF2RB, CSF2RBP1, CSN3, CSNK1A1, CSNK1D,
CSNK1E, CSNK1G1, CSNK1G2, CSNK1G3, CSNK2A1, CSNK2B, CSPP1, CST3, CSTF1, CSTF2, CSTF2T, CSTF3, CTBP1, CTBS, CTC1, CTCF, CTDNEP1, CTDP1, CTDSP2, CTDSPL2, CTH, CTLA4, CTNNA3, CTNNB1, CTPS1,
CTPS2, CTR9, CTSA, CTSB, CTSC, CTSD, CTSE, CTSH, CTSO, CTSS, CTSZ, CTU2, CUEDC2, CUL1, CUL2, CUL3, CUL4A, CUL5, CUL7, CUTA, CUTC, CUX1, CWC15, CWC22, CWC25,
CWC27, CWF19L1, CWF19L2, CXCR4, CXCR5, CXorf38, CXXC1, CXXC5, CYB561D1, CYB5A, CYB5B, CYB5D1, CYB5D2, CYB5R1, CYB5R3, CYBA, CYBB, CYBC1, CYC1, CYCS, CYLD, CYP20A1, CYP51A1, CYREN, CYRIB,
CYTH1, CYTH2, CYTH4, CYTIP, CZIB, D2HGDH, DAAM1, DACT3, DAD1, DALRD3, DANCR, DAND5, DAP3, DAPK2, DAPK3, DAPP1, DARS1, DARS2, DAXX, DAZAP1, DAZAP2, DBF4, DBI, DBNL, DBP,
DBR1, DCAF1, DCAF10, DCAF11, DCAF12, DCAF13, DCAF15, DCAF17, DCAF5, DCAF6, DCAF7, DCAF8, DCAKD, DCK, DCLRE1A, DCLRE1B, DCP1B, DCPH1, DCPS, DCTN2, DCTN4, DCTN5, DCTN6, DCUN1D1, DCUN1D2,
DCUN1D3, DCUN1D5, DDB1, DDB2, DDHD1, DDHD2, DDI2, DDIAS, DDIT3, DDIT4, DDOST, DDRGK1, DDT, DDX1, DDX11, DDX17, DDX19A, DDX20, DDX21, DDX23, DDX24, DDX28, DDX31, DDX39A, DDX39B,
DDX3X, DDX3Y, DDX41, DDX42, DDX49, DDX5, DDX50, DDX54, DDX55, DDX56, DDX59, DDX6, DECR2, DEDD, DEDD2, DEF6, DEGS1, DEK, DELE1, DENND1B, DENND1C, DENND3, DENND4A, DENND4B, DENND5B,
DENND6A, DENND6B, DENR, DEPDC1, DEPDC5, DEPP1, DEPTOR, DERA, DERL1, DERL2, DESI1, DESI2, DET1, DFFB, DGAT1, DGCR2, DGCR8, DGKA, DGKD, DGKG, DGKZ, DGLUCY, DGUOK, DHFR, DHODH,
DHPS, DHRS1, DHRS11, DHRS13, DHRS3, DHRS4, DHRS7, DHRS7B, DHX15, DHX16, DHX29, DHX30, DHX35, DHX36, DHX38, DHX57, DHX58, DHX8, DHX9, DIAPH3, DIDO1, DIP2A, DIP2B, DIPK1A, DIS3,
DIS3L, DKC1, DLD, DLEU2, DLG1, DLST, DMAC2L, DMTF1, DMXL1, DMXL2, DNA2, DNAAF10, DNAAF2, DNAH1, DNAI4, DNAI7, DNAJA1, DNAJA2, DNAJA3, DNAJB1, DNAJB11, DNAJB12, DNAJB14, DNAJB2, DNAJB4,
DNAJB6, DNAJB9, DNAJC1, DNAJC10, DNAJC11, DNAJC14, DNAJC17, DNAJC19, DNAJC2, DNAJC22, DNAJC24, DNAJC27, DNAJC3, DNAJC30, DNAJC5, DNAJC7, DNAJC8, DNAJC9, DNALI1, DNASE1L1, DNASE1L3, DND1, DNLZ, DNM1L, DNM2,
DNPEP, DNTTIP2, DOCK10, DOCK11, DOCK2, DOCK9, DOHH, DOK3, DOLK, DONSON, DOP1A, DOT1L, DPAGT1, DPF2, DPH3, DPH5, DPH6, DPH7, DPM1, DPP8, DPY19L1, DPY19L4, DPYSL2, DR1, DRAM2,
DRAP1, DRC8, DRC9, DRG1, DRG2, DROSHA, DSCC1, DSN1, DSTN, DTL, DTWD1, DTWD2, DTX3L, DTX4, DTYMK, DUS2, DUS3L, DUS4L, DUSP1, DUSP11, DUSP12, DUSP14, DUSP16, DUSP18, DUSP2,
DUSP22, DUSP28, DUSP3, DUSP4, DUSP5, DUSP6, DUSP7, DUT, DYM, DYNC1H1, DYNC1I2, DYNC1LI1, DYNC1LI2, DYNC2I2, DYNC2LI1, DYNLL1, DYNLRB1, DYRK1A, DYRK2, DYRK3, DZANK1, DZIP3, E2F1, E2F2, E2F3,
E2F4, E2F5, E2F6, E4F1, EAF1, EAF2, EAPP, EARS2, EBAG9, EBF1, EBI3, EBPL, ECD, ECE2, ECH1, ECHDC1, ECHDC3, ECHS1, ECI1, ECI2, ECPAS, ECT2, EDC3, EDEM1, EDEM2,
EDEM3, EDF1, EDRF1, EEA1, EED, EEF1A1, EEF1AKMT2, EEF1AKMT3, EEF1B2, EEF1D, EEF1E1, EEF1G, EEF2K, EEF2KMT, EEFSEC, EEIG1, EFCAB11, EFCAB14, EFCAB7, EFL1, EFNA2, EGLN1, EGR2, EHBP1L1, EHMT2,
EID3, EIF1, EIF1AD, EIF1AX, EIF2A, EIF2AK1, EIF2AK3, EIF2AK4, EIF2B3, EIF2B4, EIF2S1, EIF2S2, EIF2S3, EIF3A, EIF3B, EIF3C, EIF3D, EIF3E, EIF3F, EIF3G, EIF3H, EIF3J, EIF3K, EIF3L, EIF3M,
EIF4A1, EIF4A2, EIF4B, EIF4E, EIF4E2, EIF4E3, EIF4EBP1, EIF4EBP2, EIF4ENIF1, EIF4G1, EIF4G2, EIF4G3, EIF4H, EIF5, EIF5A, EIF5B, EIF6, EIPR1, ELAVL1, ELF1, ELF3, ELK3, ELL, ELL2, ELMO1,
ELMO3, ELMOD3, ELOA, ELOB, ELOC, ELOVL1, ELOVL5, ELOVL7, ELP1, ELP2, ELP4, ELP5, ELP6, EMC1, EMC10, EMC2, EMC3, EMC4, EMC6, EMC7, EMC8, EMC9, EMD, EME1, EME2,
EMG1, EML2, EML3, EML4, EML5, EMP3, EMSY, ENAH, ENDOV, ENO1, ENO2, ENO4, ENOPH1, ENPP1, ENSA, ENTPD1, ENTPD6, ENTR1, ENY2, EOGT, EP300, EP400, EPC1, EPC2, EPHA4,
EPM2AIP1, EPN1, EPPK1, EPRS1, EPS15, ERAL1, ERAP1, ERBIN, ERCC1, ERCC3, ERCC4, ERCC5, ERCC6, ERCC6L, ERCC6L2, ERCC8, ERF, ERG28, ERGIC1, ERGIC2, ERGIC3, ERH, ERI1, ERI2, ERLEC1,
ERLIN1, ERLIN2, ERMP1, ERN1, ERO1A, ERO1B, ERP29, ERP44, ESCO1, ESCO2, ESF1, ESS2, ESYT1, ESYT2, ETAA1, ETF1, ETFA, ETFDH, ETFRF1, ETNK1, ETS2, ETV1, ETV3, ETV6, EWSR1,
EXD2, EXO1, EXO5, EXOC1, EXOC2, EXOC3, EXOC3L1, EXOC5, EXOC6, EXOC8, EXOG, EXOSC1, EXOSC10, EXOSC2, EXOSC3, EXOSC4, EXOSC6, EXOSC7, EXOSC8, EXTL2, EZH2, EZR, F8A1, F9, FAABTP,
FAAH, FAAP20, FABP1, FADD, FADS1, FAF1, FAF2, FAH, FAHD1, FAM107B, FAM110A, FAM111A, FAM114A2, FAM117B, FAM120A, FAM120AOS, FAM120B, FAM120C, FAM124B, FAM133B, FAM13B, FAM149B1, FAM156A, FAM161B, FAM162A,
FAM167B, FAM168A, FAM168B, FAM171B, FAM174A, FAM174C, FAM185A, FAM204A, FAM20B, FAM216A, FAM219B, FAM222B, FAM227A, FAM234A, FAM32A, FAM3A, FAM3C, FAM43A, FAM50A, FAM53A, FAM53B, FAM53C, FAM76A, FAM76B, FAM8A1,
FAN1, FANCB, FANCC, FANCD2, FANCE, FANCF, FANCI, FANCL, FANCM, FAR1, FARS2, FARSA, FARSB, FAS, FASN, FASTK, FASTKD4, FASTKD5, FAU, FBH1, FBL, FBRSL1, FBXL12, FBXL13, FBXL14,
FBXL15, FBXL17, FBXL19, FBXL20, FBXL3, FBXL4, FBXL5, FBXL6, FBXL8, FBXL9P, FBXO11, FBXO2, FBXO21, FBXO22, FBXO28, FBXO3, FBXO30, FBXO31, FBXO33, FBXO34, FBXO36, FBXO38, FBXO4, FBXO42, FBXO44,
FBXO45, FBXO47, FBXO48, FBXO5, FBXO6, FBXO7, FBXO8, FBXO9, FBXW11, FBXW2, FBXW4, FBXW5, FBXW7, FCF1, FCGR2A, FCGR2B, FCHO2, FCHSD2, FCRL1, FCRL5, FCRLA, FDPS, FDX2, FDXACB1, FEM1A,
FEM1B, FEM1C, FEN1, FERMT3, FERRY3, FES, FEZ2, FGD2, FGD3, FGD6, FGF11, FGF21, FGFR1OP2, FGL2, FHIP2A, FHIP2B, FHOD3, FICD, FIG4, FIGNL1, FIP1L1, FIRRM, FIZ1, FKBP15, FKBP1A,
FKBP1B, FKBP2, FKBP3, FKBP4, FKBP5, FKBP7, FKBP8, FKBPL, FKRP, FKTN, FLAD1, FLCN, FLI1, FLII, FLNA, FLNB, FLOT1, FLVCR1, FMC1, FMNL3, FMR1, FNBP1, FNBP4, FNDC3A, FNIP1,
FNTA, FNTB, FOXD2, FOXJ2, FOXJ3, FOXK1, FOXK2, FOXM1, FOXN2, FOXO1, FOXO3, FOXO4, FOXP4, FOXRED1, FPGT, FRA10AC1, FRAT1, FRG1, FRMD6, FRMD8, FRYL, FSAF1, FSCN1, FTH1, FTL,
FTSJ1, FTSJ3, FUBP1, FUBP3, FUCA1, FUNDC1, FUNDC2, FURIN, FUS, FUT1, FUT8, FUZ, FXN, FXR1, FXR2, FYCO1, FYRD1, FYTTD1, FZD6, FZD7, FZR1, G2E3, G3BP1, G3BP2, G6PC3,
G6PD, GABARAP, GABARAPL1, GABPA, GABPB1, GABPB2, GADD45A, GADD45B, GADD45G, GADD45GIP1, GAK, GALC, GALE, GALK1, GALK2, GALNS, GALNT1, GALNT4, GALNT7, GALR3, GAMT, GANAB, GANC, GAPDH, GAPT,
GAPVD1, GAR1, GARIN5A, GARS1, GART, GAS2, GAS2L3, GAS5, GATAD1, GATAD2A, GATB, GATC, GATM, GBA2, GBP2, GBP3, GBP4, GBP5, GBP6, GCAT, GCLC, GCLM, GCN1, GDAP2, GDE1,
GDF11, GDF15, GDI1, GDI2, GDPGP1, GEM, GEMIN2, GEMIN5, GEMIN6, GEMIN7, GEN1, GET1, GET3, GET4, GFER, GFI1, GFM2, GFPT1, GGA1, GGA2, GGA3, GGACT, GGN, GGNBP1, GGNBP2,
GGPS1, GGTA1P, GHITM, GID4, GID8, GIGYF2, GIMAP1, GIMAP3P, GIMAP4, GIMAP5, GIMAP6, GIMAP7, GIMAP8, GIN1, GINM1, GINS1, GINS2, GINS3, GINS4, GIT1, GIT2, GJA1, GK5, GLA, GLB1,
GLCCI1, GLG1, GLIPR2, GLMN, GLO1, GLRX, GLRX3, GLRX5, GLS, GLT8D1, GLUD1, GLYR1, GMEB1, GMEB2, GMFB, GMFG, GMIP, GMNN, GMPR2, GMPS, GNA11, GNA13, GNA15, GNAI2, GNAI3,
GNAQ, GNAS-AS1, GNAZ, GNB1, GNB1L, GNB3, GNG10, GNG2, GNG3, GNG5, GNL1, GNL2, GNL3, GNL3L, GNPAT, GNPDA1, GNPDA2, GNPNAT1, GNPTAB, GNPTG, GNS, GOLGA1, GOLGA5, GOLGA7, GOLPH3,
GOLPH3L, GOLT1B, GON4L, GON7, GOPC, GORASP1, GORASP2, GOSR2, GOT1, GOT2, GPAA1, GPALPP1, GPANK1, GPAT4, GPATCH11, GPATCH2L, GPATCH3, GPATCH4, GPATCH8, GPBP1, GPBP1L1, GPCPD1, GPD2, GPHN, GPM6A,
GPN2, GPN3, GPR107, GPR108, GPR132, GPR137, GPR137C, GPR15, GPR153, GPR157, GPR171, GPR174, GPR18, GPR19, GPR65, GPRASP1, GPRASP3, GPS1, GPS2, GPSM3, GPT2, GPX1, GPX4, GRAMD1A, GRAP2,
GRB2, GRINA, GRIPAP1, GRK4, GRK5, GRM4, GRPEL2, GRSF1, GRXCR1, GSDMD, GSE1, GSK3A, GSK3B, GSKIP, GSN, GSPT1, GSR, GSTCD, GSTM4, GSTO2, GSTP1, GSTT1, GSTT2, GSTZ1, GTF2A1,
GTF2A2, GTF2E1, GTF2E2, GTF2F1, GTF2F2, GTF2H1, GTF2H2, GTF2H5, GTF2I, GTF2IRD2, GTF3A, GTF3C1, GTF3C2, GTF3C4, GTF3C5, GTF3C6, GTPBP1, GTPBP2, GTPBP3, GTPBP6, GTPBP8, GTSE1, GUCD1, GUF1, GUK1,
GUSB, GXYLT1, GYPC, GYS1, GZF1, H1-0, H1-1, H1-2, H1-3, H1-4, H1-5, H1-8, H2AC11, H2AC12, H2AC13, H2AC14, H2AC15, H2AC20, H2AC21, H2AC25, H2AC4, H2AC6, H2AC7, H2AC8, H2AJ,
H2AX, H2AZ1, H2AZ2, H2BC11, H2BC12, H2BC13, H2BC14, H2BC15, H2BC17, H2BC21, H2BC26, H2BC3, H2BC4, H2BC6, H2BC7, H2BC8, H2BC9, H2BP2, H3-3A, H3-3B, H3C1, H3C10, H3C11, H3C2, H3C3
